Organism: Homo sapiens
Source: DGIdb

Targets (6):
- EHMT2 (euchromatic histone lysine methyltransferase 2): DTC
- GALR3 (galanin receptor 3): DTC
- IDH1 (isocitrate dehydrogenase (NADP(+)) 1): DTC
- KDM4E (lysine demethylase 4E): DTC
- NFE2L2 (NFE2 like bZIP transcription factor 2): DTC
- PAX8 (paired box 8): DTC

Compound: TCMDC-125606
